GO term: positive regulation of glucocorticoid biosynthetic process
Species: Homo sapiens
Database: Gene Ontology annotations
Description: Any process that activates or increases the frequency, rate or extent of the chemical reactions and pathways resulting in the formation of glucocorticoids.
Identifier: GO:0031948
Synonyms: up regulation of glucocorticoid biosynthetic process; up-regulation of glucocorticoid biosynthetic process; upregulation of glucocorticoid biosynthetic process
Parent terms: is a regulation of glucocorticoid biosynthetic process; is a positive regulation of steroid hormone biosynthetic process
Regulates: positively regulates glucocorticoid biosynthetic process
Child terms with annotated genes: positive regulation of cortisol biosynthetic process (1)
Aspect: biological process
Evidence codes: IDA direct assay; IMP mutant phenotype; ISS sequence or structural similarity

Genes annotated directly (3):
- MC2R (melanocortin 2 receptor): involved in, IMP PMID:12213892; IMP PMID:8636348
- NR5A2 (nuclear receptor subfamily 5 group A member 2): involved in, ISS
- POMC (proopiomelanocortin): involved in, IDA PMID:12213892

Further genes annotated to more specific terms (1):
WNT4
